Organism: Homo sapiens
Source: miEAA, NPInter mature

microRNAs (77):
hsa-miR-4310, hsa-miR-186-3p, hsa-miR-1262, hsa-miR-568, hsa-miR-642a-5p, hsa-miR-761, hsa-miR-409-3p, hsa-miR-299-3p, hsa-miR-335-3p, hsa-miR-493-3p, hsa-miR-1253, hsa-miR-548d-3p, hsa-miR-105-3p, hsa-miR-649, hsa-miR-4291, hsa-miR-671-3p, hsa-miR-4306, hsa-miR-297, hsa-miR-452-3p, hsa-miR-486-3p, hsa-miR-130a-3p, hsa-miR-589-3p, hsa-miR-873-5p, hsa-miR-765, hsa-miR-217-5p,
hsa-miR-3148, hsa-miR-30c-2-3p, hsa-miR-542-3p, hsa-miR-605-5p, hsa-miR-615-3p, hsa-miR-922, hsa-miR-29b-2-5p, hsa-miR-570-3p, hsa-miR-1236-3p, hsa-miR-2054, hsa-miR-512-3p, hsa-miR-30b-3p, hsa-miR-302a-3p, hsa-miR-561-3p, hsa-miR-4282, hsa-miR-616-3p, hsa-miR-122-3p, hsa-miR-628-3p, hsa-miR-4318, hsa-miR-380-3p, hsa-miR-16-1-3p, hsa-miR-374a-3p, hsa-miR-618, hsa-miR-323a-3p, hsa-miR-30c-1-3p,
hsa-miR-139-3p, hsa-miR-155-3p, hsa-miR-4311, hsa-miR-202-3p, hsa-miR-373-3p, hsa-miR-584-5p, hsa-miR-30d-3p, hsa-miR-656-3p, hsa-miR-214-3p, hsa-miR-624-3p, hsa-miR-224-3p, hsa-miR-30a-3p, hsa-miR-328-3p, hsa-miR-548c-3p, hsa-miR-567, hsa-miR-377-3p, hsa-miR-1261, hsa-miR-2114-3p, hsa-miR-4324, hsa-miR-3153, hsa-miR-4293, hsa-miR-30e-3p, hsa-miR-532-3p, hsa-miR-1257, hsa-miR-655-3p,
hsa-miR-218-2-3p, hsa-miR-609

microRNA set: TMED10
